HP_HORNER_SYNDROME
Homo sapiens, MSigDB 2026.2.Hs, Human Phenotype Ontology

Horner syndrome. An abnormality resulting from a lesion of the sympathetic nervous system characterized by a combination of unilateral ptosis, miosis, and often ipsilateral hypohidrosis and conjunctival injection. [https://orcid.org/0000-0002-0736-9199]

Exact source: HP:0002277

Members (9):
- ALK (ALK receptor tyrosine kinase)
- GNB2 (G protein subunit beta 2)
- HACE1 (HECT domain and ankyrin repeat containing E3 ubiquitin protein ligase 1)
- KIF1B (kinesin family member 1B)
- LIN28B (lin-28 RNA binding posttranscriptional regulator B)
- LMO1 (LIM domain only 1)
- MYCN (MYCN proto-oncogene, bHLH transcription factor)
- PHOX2B (paired like homeobox 2B)
- TM2D3 (TM2 domain containing 3)
